Organism: Gallus gallus
Source: miEAA, miRBase Seed family mature

microRNAs (1):
- gga-miR-12268-5p

microRNA set: CGCGGGG
